catecholaminergic polymorphic ventricular tachycardia 4
Xenopus laevis, Alliance of Genome Resources disease annotations

A catecholaminergic polymorphic ventricular tachycardia that is characterized by autosomal dominant inheritance and has material basis in heterozygous mutation in the CALM1 gene on chromosome 14q32.

Identifier: DOID:0060678
Synonyms: CPVT4; CVPT4
Parent terms: is a catecholaminergic polymorphic ventricular tachycardia
Evidence codes: IEA electronic annotation

Associated genes (2):
- calm1.S (calmodulin 1 (phosphorylase kinase, delta) homeolog S): implicated via orthology, IEA based on CALM1 (Hsa)
- calm1.L (calmodulin 1 (phosphorylase kinase, delta) homeolog L): implicated via orthology, IEA based on CALM1 (Hsa)
